Organism: Homo sapiens
Source: ChEA3 tissue library, innate immunity
Content: genes co-expressed with the factor in samples of this tissue

Co-expressed genes (300):
RPS11P7, MESP2, PIWIL1, OR1AB1P, CD300LG, RP11-6L6.2, RASSF9, ZNF812P, RP11-643G16.4, TSTD3P, IL3, CGA, PPP1R3G, NTAN1P2, UBA52P5, RP11-118H4.1, ILDR1, TRIM60, OVCH2, CENPCP1, RP11-93O14.1, ADAM6, RPL21P106, RP11-810K23.6, MTCO2P33,
RP11-1360M22.2, ELOCP20, RP1-207H1.2, AC104978.1, RP5-828K20.1, ELOCP28, ZNF488, TNPO1P2, POTEH, FAM180A, RAD1P2, SAMD11P1, ENPP7P6, TNPO1P3, RP11-950K24.2, RPL5P5, ZNF355P, ATP5MGP3, RPS26P47, CBLN4, RP11-123C21.2, RP11-58K22.2, PBOV1, RP4-535B20.2, RP11-492D6.3,
ZNF962P, PIN4P1, TCEA1P4, RP11-466F5.6, RP11-369K16.1, LMAN1L, RP11-3D23.1, RP11-216N14.7, RP11-673D15.7, ZBTB8OSP2, TRAF6P1, IGKV4-1, DNAH8, GOT2P2, MKRN2OS, MLYCD, RP11-468E2.6, ZNF683, GINS3, RPS10P14, FANCC, C6orf163, HYAL4, AP002884.2, ADAMTS7P4,
SEL1L2, EEF1DP2, IGHJ2, PON3, LIAS, HNF4G, AC098614.2, HNRNPCP4, CTD-2651B20.5, RPS7P7, CNTNAP3, DAOA, CHRM2, RP11-390M11.1, WNT9B, GAPDHP42, SHLD1, AC133965.1, WTAPP1, ARHGEF38, PRKXP1, RP11-270M14.1, NIPSNAP3B, C11orf65, PPP1R2P1,
PSORS1C1, PTCD2, CCNP, RPL10P14, RSPH14, SCN7A, MUC15, FABP2, H4C16, CCT8P1, SLC22A11, WFDC8, RP11-894J14.5, ELF5, TLR10, CTSLP2, ENDOV, RP11-343H5.4, TAF9BP1, CH17-296N19.1, ABHD6, RP11-486A14.1, FMO9P, INGX, SLC14A2,
RP11-355O1.7, RP11-553N16.1, AC073072.1, FARS2, UNGP1, SGSM3, METTL21EP, IGHV4-34, G6PC1, RP11-810O3.2, CTC-421K24.1, RPS16P5, RP11-407P18.1, AC063976.7, TMPPE, RP11-260N14.1, ZNF417, FLJ42102, S1PR5, BRDT, CTD-2583A14.11, TERB2, TANGO6, RP11-567M21.3, CYP2W1,
CENPC, ZNF540, INSL6, SPDYE21, CCDC138, AP006285.1, AP006285.2, MFSD2B, GTF2IP11, DHODH, ANKUB1, LDHBP1, C2orf42, RPL23AP37, PRR19, ARMC6, CTC-281F24.3, RPS18P9, IQCC, SLC35F4, CDC20B, RP11-646I6.3, LGR6, CES3, RP11-531F16.3,
CTD-3006G17.2, GNMT, CALHM1, RP11-244E17.1, EFNA4, DUSP18, ABCD2, MEIKIN, FAM153A, STKLD1, AL049794.1, SHCBP1L, PPIAL4E, PEX3, LDAH, LDLRAD1, FAR2P3, AOC4P, RPA1, TTLL10, RPL30P11, BLK, GRAP2, CTD-2547L16.3, POU6F2,
GIPR, UVSSA, RP11-213G2.5, CTB-133G6.1, C1orf167, TEX11, BICDL2, PABPC1P3, BTNL9, TPTE2P6, CTC-543D15.1, FNBP1P1, AC005517.3, KLF2P2, INCA1, DET1, RP11-252A24.2, RP11-99A14.1, FTOP1, POLR2J2, TEDDM1, RPS6P20, TERB1, PCCA, CD1C,
RPLP1P11, PLA2G4E, RPH3AL, ABC7-42418200C9.1, RPL23AP74, RP3-393P12.1, RAD51B, RP11-467J12.4, HSD17B13, YWHAQP5, ZNF716, IVD, VSTM4, CHRNB4, ZNF252P, ALOX15P2, FRMPD2, CDHR4, PEX11A, RPL10AP1, SRP54-AS1, SLC25A21, SERF1A, USP29, FLG2,
RP11-570L14.1, CTD-2026D20.3, AP005901.1, RP11-302B13.5, CICP27, ANAPC1P1, ASZ1, RBM41, LRRTM4, FMO5, ANKRD62, RP11-644F5.10, RP11-244J10.1, ATPAF2, STK32A, SPDYE2B, AC005154.8, RP11-551L14.4, EIF5AP2, GGT7, RP11-295P9.2, TMEM38A, C1QTNF7, CELA2A, PTPN4,
GRAMD2A, LGSN, CIITA, TMC2, MTCO1P25, ZNF483, KCNK3, RP11-386I23.1, MALL, ZNF271P, TMEM213, SPATA3, AC016894.1, TTLL6, OR4A14P, RHOXF2, RP11-178C3.6, TSEN2, SNX31, RP11-627K11.1, ENPP6, CFHR1, RPL7P42, FMO3, PIGO

Transcription factor: HNF1A (HNF1 homeobox A)
